Peptidase S8, subtilisin, His-active site
Homo sapiens, Harmonizome dataset InterPro Predicted Protein Domain Annotations

Link: https://www.ebi.ac.uk/interpro/entry/IPR022398
Set type: protein domain
Association: protein-protein domain associations by sequence similarity to domain signatures
Measurement: association by computational motif search

Genes (9):
FURIN MBTPS1 PCSK1 PCSK2 PCSK4 PCSK5 PCSK6 PCSK7 TPP2
